GO term: metallocarboxypeptidase activity
Species: Drosophila melanogaster
Database: Gene Ontology annotations
Description: Catalysis of the hydrolysis of a single C-terminal amino acid residue from a polypeptide chain by a mechanism in which water acts as a nucleophile, one or two metal ions hold the water molecule in place, and charged amino acid side chains are ligands for the metal ions.
Identifier: GO:0004181
Parent terms: is a carboxypeptidase activity; is a metalloexopeptidase activity
Aspect: molecular function
Evidence codes: EXP inferred from experiment; IBA biological aspect of ancestor; IDA direct assay; IEA electronic annotation; ISS sequence or structural similarity

Genes annotated directly (2):
- CG17633 (uncharacterized protein): enables, IEA; ISS; IBA
- svr (silver): enables, IDA PMID:12393882; EXP PMID:16556608; IDA PMID:20600119; EXP PMID:31309630; 2 more

Genes annotated directly: enables, IEA; IBA (19):
CG8564, CG2915, CG18585, CG4678, Nna1, CG8562, CG8560, CG3097, CG12374, CG32379, CG14820, CG8539, CG4408, CG31019, CG18417, CG3108, CG4017, CG8563, CG7025

Shown not to apply (1):
- CG8945 (uncharacterized protein): enables, IBA
